Pathway Commons Protein-Protein Interactions
Organism: Homo sapiens
Source: Harmonizome
Protein-protein interactions from low-throughput or high-throughput studies aggregated by Pathway Commons from the following databases: Reactome, NCI Pathways, PhosphoSite, HumanCyc, HPRD, PANTHER, DIP, BioGRID, IntAct, BIND, Transfac, MiRTarBase, Drugbank, Recon X, Comparative Toxicogenomics Database, and KEGG

## SYCE3
synaptonemal complex central element protein 3.  (NCBI Entrez Gene Database, 644186)
Genes: INPP1

## RUNX1-IT1
RUNX1 intronic transcript 1.  (NCBI Entrez Gene Database, 80215)
Genes: PHLDA3

## TMEM175
transmembrane protein 175.  (NCBI Entrez Gene Database, 84286)
Genes: APP, NRF1

## MAN2C1
mannosidase, alpha, class 2C, member 1.  (NCBI Entrez Gene Database, 4123)
Genes: BRCA1, EXOSC6, PRRC2A, UBC, XRN1

## POU3F3
POU class 3 homeobox 3. This gene encodes a POU-domain containing protein that functions as a transcription factor. The encoded protein recognizes an octamer sequence in the DNA of target genes. This protein may play a role in development of the nervous system. [provided by RefSeq, Apr 2015] (NCBI Entrez Gene Database, 5455)
Genes: CAV1, POU3F4, PPP1R15A, SOX10, SOX11, SOX8

## MIA
melanoma inhibitory activity.  (NCBI Entrez Gene Database, 8190)
Genes: BAG3, FASLG, FN1

## MR1
major histocompatibility complex, class I-related.  (NCBI Entrez Gene Database, 3140)
Genes: B2M, TAF1

## ROGDI
rogdi homolog (Drosophila). This gene encodes a protein of unknown function. Loss-of-function mutation in this gene cause Kohlschutter-Tonz syndrome. Alternate splicing results in multiple transcript variants. [provided by RefSeq, Mar 2012] (NCBI Entrez Gene Database, 79641)
Genes: CEP126, COPS6, DISC1

## SP140
SP140 nuclear body protein.  (NCBI Entrez Gene Database, 11262)
Genes: PIN1, SIRT2, UBC

## MEX3A
mex-3 RNA binding family member A.  (NCBI Entrez Gene Database, 92312)
Genes: PABPC1

## MAGEA12
melanoma antigen family A12. This gene is closely related to several other genes clustered on chromosome X. These genes may be overexpressed in tumors. Multiple alternatively spliced variants encoding the same protein have been identified. [provided by RefSeq, Jun 2014] (NCBI Entrez Gene Database, 4111)
Genes: STAT5A, UBC

## MORC2
MORC family CW-type zinc finger 2.  (NCBI Entrez Gene Database, 22880)
Genes: CUL2, HDAC4, HECW2, NCOA3, SUMO2, UBC

## CC2D2A
coiled-coil and C2 domain containing 2A. This gene encodes a coiled-coil and calcium binding domain protein that appears to play a critical role in cilia formation. Mutations in this gene cause Meckel syndrome type 6, as well as Joubert syndrome type 9. Alternative splicing results in multiple transcript variants. [provided by RefSeq, Sep 2009] (NCBI Entrez Gene Database, 57545)
Genes: UBC

## MURC
muscle-related coiled-coil protein. This gene encodes a protein containing two coiled-coil regions. The encoded protein promotes Rho/ROCK (Rho-kinase) signaling in cardiac muscles cells, and may facilitate myofibrillar organization. [provided by RefSeq, Jun 2013] (NCBI Entrez Gene Database, 347273)
Genes: APP, UBC

## CHL1
Genes: E2F1, JUN

## SEZ6
seizure related 6 homolog (mouse).  (NCBI Entrez Gene Database, 124925)
Genes: CHDH, TNK2

## POU3F1
POU class 3 homeobox 1.  (NCBI Entrez Gene Database, 5453)
Genes: HMGA1, HMGB2, POU3F4

## COQ5
coenzyme Q5 homolog, methyltransferase (S. cerevisiae).  (NCBI Entrez Gene Database, 84274)
Genes: HNF4A, UBC

## GPX7
glutathione peroxidase 7.  (NCBI Entrez Gene Database, 2882)
Genes: HNF4A, P4HB, SGTA, UBQLN4

## SETD5
SET domain containing 5. This function of this gene has yet to be determined but mutations in this gene have been associated with autosomal dominant mental retardation-23. Alternative splicing results in multiple transcript variants encoding different isoforms. [provided by RefSeq, May 2014] (NCBI Entrez Gene Database, 55209)
Genes: CCDC85B, DPPA2, LDOC1, TRAF2

## TMEM131
transmembrane protein 131.  (NCBI Entrez Gene Database, 23505)
Genes: FBXO6, NRF1, SOD2, UBC

## TMEM53
transmembrane protein 53.  (NCBI Entrez Gene Database, 79639)
Genes: APP, HNF4A, NRF1

## C3orf38
chromosome 3 open reading frame 38.  (NCBI Entrez Gene Database, 285237)
Genes: SLC19A3, UBC

## SUSD4
sushi domain containing 4.  (NCBI Entrez Gene Database, 55061)
Genes: HNF4A, MAPK6

## AIM2
absent in melanoma 2. AIM2 is a member of the IFI20X /IFI16 family. It plays a putative role in tumorigenic reversion and may control cell proliferation. Interferon-gamma induces expression of AIM2. [provided by RefSeq, Jul 2008] (NCBI Entrez Gene Database, 9447)
Genes: BECN1, EIF2AK2, LAMP1, PYCARD, SQSTM1, TAF1

## CD52
CD52 molecule.  (NCBI Entrez Gene Database, 1043)
Genes: TRIM21

## EVX1
even-skipped homeobox 1. This gene encodes a member of the even-skipped homeobox family characterized by the presence of a homeodomain closely related to the Drosophila even-skipped (eve) segmentation gene of the pair-rule class. The encoded protein may play an important role as a transcriptional repressor during embryogenesis. [provided by RefSeq, Jul 2008] (NCBI Entrez Gene Database, 2128)
Genes: RAD21

## C3orf67
chromosome 3 open reading frame 67.  (NCBI Entrez Gene Database, 200844)
Genes: NRF1

## SOWAHC
sosondowah ankyrin repeat domain family member C.  (NCBI Entrez Gene Database, 65124)
Genes: LIG4, NEDD8, PCBD1, SUMO1, UBC

## SMOC1
SPARC related modular calcium binding 1. This gene encodes a multi-domain secreted protein that may have a critical role in ocular and limb development. Mutations in this gene are associated with microphthalmia and limb anomalies. Alternatively spliced transcript variants encoding different isoforms have been found for this gene. [provided by RefSeq, Mar 2011] (NCBI Entrez Gene Database, 64093)
Genes: CORO1C, DNAJB11, HOXA1

